Organism: Homo sapiens
Source: miEAA, miRWalk GO mature

microRNAs (16):
- hsa-miR-130b-3p
- hsa-miR-138-5p
- hsa-miR-148a-3p
- hsa-miR-155-5p
- hsa-miR-16-5p
- hsa-miR-192-5p
- hsa-miR-193b-3p
- hsa-miR-21-5p
- hsa-miR-22-3p
- hsa-miR-25-3p
- hsa-miR-26b-5p
- hsa-miR-30c-5p
- hsa-miR-375-3p
- hsa-miR-7-5p
- hsa-miR-9-5p
- hsa-miR-93-3p

microRNA set: GO0043219 lateral loop
